# acetate ester transport (GO:1901374)

Organism: Caenorhabditis elegans
Source: WormEnrichr library Coexpression Predicted GO Biological Process 2018
Set type: genes predicted for the term from their co-expression with genes already linked to it

Genes (200):
aat-5, abts-3, acy-1, acy-2, aex-3, aex-6, amt-3, apa-2, atgp-1, avr-14, B0198.3, bug-1, cab-1, cal-4, camt-1, ccb-1, cdk-14, cdka-1, ceh-24, cfi-1, cha-1, che-12, che-3, cho-1, cka-2,
ckk-1, ckr-2, clip-1, cmk-1, cpna-5, daf-19, daf-37, daf-5, dep-1, dgk-1, dlk-1, dop-2, dop-5, dyc-1, dyf-2, dyn-1, eat-4, egl-10, egl-19, egl-2, egl-30, egl-8, exc-5, exc-7, F10E7.9,
F21D12.3, feh-1, fmi-1, frm-3, gar-1, gar-2, gar-3, gbb-1, gbb-2, gcy-22, gcy-8, glc-3, glc-4, glr-1, glr-5, gpa-7, gpb-1, gpcp-1, grk-2, hda-4, hif-1, hlb-1, ida-1, jac-1, jnk-1,
jph-1, kin-1, kin-2, kin-29, klc-2, klu-1, kpc-1, lad-2, ldb-1, lgc-39, lgc-46, lgc-55, lin-14, lin-2, lin-59, lrk-1, lron-14, M03C11.1, madd-2, madd-4, magi-1, mapk-15, marc-5, mca-3, mec-1,
mec-2, mgl-3, nca-2, ncx-4, nlg-1, nphp-2, npr-3, olrn-1, pac-1, pag-3, par-1, pde-1, pde-3, pde-4, pdfr-1, plc-1, plx-1, plx-2, ptl-1, ptp-3, qui-1, rab-3, rbc-1, rbf-1, rga-6,
rimb-1, rpm-1, rrc-1, sad-1, sem-4, shn-1, slo-1, sma-9, snf-11, sng-1, snn-1, snt-1, snt-4, sol-1, spc-1, stn-1, sup-37, syd-1, syg-1, syg-2, tag-180, tax-6, tbc-16, tbc-8, ten-1,
tln-1, tmc-1, tol-1, tom-1, tpa-1, trk-1, trp-2, tub-2, twk-17, twk-39, twk-43, twnk-1, tyra-3, ubc-17, uig-1, unc-10, unc-103, unc-104, unc-13, unc-14, unc-16, unc-18, unc-2, unc-26, unc-31,
unc-33, unc-36, unc-41, unc-43, unc-44, unc-47, unc-49, unc-51, unc-53, unc-58, unc-64, unc-68, unc-7, unc-70, unc-73, unc-77, unc-79, unc-80, unc-82, unc-9, vab-10, Y67D8C.9, zag-1, zfh-2, zoo-1
